# APOL1

Organism: Homo sapiens
Source: miEAA, NPInter mature

microRNAs (63):
hsa-miR-10b-3p, hsa-miR-1178-3p, hsa-miR-1207-3p, hsa-miR-1224-3p, hsa-miR-1227-3p, hsa-miR-1260a, hsa-miR-1260b, hsa-miR-1264, hsa-miR-1266-5p, hsa-miR-1299, hsa-miR-132-3p, hsa-miR-148a-3p, hsa-miR-148b-3p, hsa-miR-151a-3p, hsa-miR-152-3p, hsa-miR-185-3p, hsa-miR-18a-3p, hsa-miR-199a-3p, hsa-miR-199b-3p, hsa-miR-214-3p, hsa-miR-2278, hsa-miR-23b-3p, hsa-miR-299-3p, hsa-miR-29b-2-5p, hsa-miR-302a-3p,
hsa-miR-302b-3p, hsa-miR-302c-3p, hsa-miR-302d-3p, hsa-miR-302e, hsa-miR-3144-3p, hsa-miR-3153, hsa-miR-3199, hsa-miR-326, hsa-miR-330-3p, hsa-miR-335-3p, hsa-miR-33b-3p, hsa-miR-372-3p, hsa-miR-373-3p, hsa-miR-374a-3p, hsa-miR-379-3p, hsa-miR-4268, hsa-miR-4291, hsa-miR-4303, hsa-miR-4313, hsa-miR-4314, hsa-miR-452-3p, hsa-miR-502-3p, hsa-miR-515-3p, hsa-miR-519e-3p, hsa-miR-520a-3p,
hsa-miR-520b-3p, hsa-miR-520c-3p, hsa-miR-520d-3p, hsa-miR-520e-3p, hsa-miR-520f-3p, hsa-miR-548u, hsa-miR-555, hsa-miR-578, hsa-miR-659-3p, hsa-miR-761, hsa-miR-762, hsa-miR-767-3p, hsa-miR-98-5p
